Pyroptosis
Rattus norvegicus, Reactome, Enrichment Map gene sets

Identifier: R-RNO-5620971.1
Note: members projected from human orthologs

Genes (25):
- Bak1 (BCL2-antagonist/killer 1)
- Bax (BCL2 associated X, apoptosis regulator)
- Casp1 (caspase 1)
- Casp3 (caspase 3)
- Chmp2a (charged multivesicular body protein 2A)
- Chmp2b (charged multivesicular body protein 2B)
- Chmp3 (charged multivesicular body protein 3)
- Chmp4b (charged multivesicular body protein 4B)
- Chmp4c (charged multivesicular body protein 4C)
- Chmp6 (charged multivesicular body protein 6)
- Chmp7 (charged multivesicular body protein 7)
- Cycs (cytochrome c, somatic)
- Cycsl2 (cytochrome c, somatic like 2)
- Cycsl3 (cytochrome c, somatic like 3)
- Elane (elastase, neutrophil expressed)
- Gsdmd (gasdermin D)
- Gsdme (gasdermin E)
- Gzmb (granzyme B)
- Hmgb1 (high mobility group box 1)
- Hmgb1l1 (high mobility group box 1 like 1)
- Hmgb1l2 (high mobility group box 1 like 2)
- Il18 (interleukin 18)
- Il1a (interleukin 1 alpha)
- Il1b (interleukin 1 beta)
- LOC134483981 (high mobility group protein B1-like)
